L-glutamine:D-fructose-6-phosphate transaminase (isomerizing) activity
Mus musculus, Gene Ontology annotations

Catalysis of the reaction: D-fructose 6-phosphate + L-glutamine = D-glucosamine 6-phosphate + L-glutamate.

Identifier: GO:0004360
Synonyms: glucosamine-6-phosphate isomerase (glutamine-forming) activity; glutamine-fructose-6-phosphate transaminase (isomerizing) activity
Parent terms: is a amino acid transaminase activity
Aspect: molecular function
Evidence codes: IBA biological aspect of ancestor; IEA electronic annotation; ISO sequence orthology; ISS sequence or structural similarity; TAS traceable author statement

Genes annotated directly (2):
- Gfpt1 (glutamine fructose-6-phosphate transaminase 1): enables, IEA; ISS; IBA; ISO
- Gfpt2 (glutamine fructose-6-phosphate transaminase 2): enables, TAS PMID:9060444; IEA; ISS; IBA; 1 more
